phagocytosis (GO:0006909)
Mus musculus, miEAA, GO Annotations indirect mature

microRNAs (116):
- mmu-let-7e-5p
- mmu-miR-105
- mmu-miR-1195
- mmu-miR-1199-5p
- mmu-miR-124-3p
- mmu-miR-129-1-3p
- mmu-miR-129-2-3p
- mmu-miR-129-5p
- mmu-miR-136-5p
- mmu-miR-148a-3p
- mmu-miR-149-5p
- mmu-miR-150-5p
- mmu-miR-181a-5p
- mmu-miR-182-5p
- mmu-miR-185-5p
- mmu-miR-1896
- mmu-miR-1930-5p
- mmu-miR-1941-5p
- mmu-miR-19b-3p
- mmu-miR-1b-5p
- mmu-miR-203-3p
- mmu-miR-207
- mmu-miR-22-3p
- mmu-miR-223-3p
- mmu-miR-24-3p
- mmu-miR-26a-5p
- mmu-miR-27a-3p
- mmu-miR-291a-3p
- mmu-miR-294-3p
- mmu-miR-295-3p
- mmu-miR-297b-3p
- mmu-miR-297c-3p
- mmu-miR-299a-3p
- mmu-miR-301b-3p
- mmu-miR-302a-3p
- mmu-miR-302b-3p
- mmu-miR-302d-3p
- mmu-miR-3064-5p
- mmu-miR-3085-3p
- mmu-miR-3089-5p
- mmu-miR-3090-3p
- mmu-miR-3097-3p
- mmu-miR-3097-5p
- mmu-miR-30a-5p
- mmu-miR-30b-5p
- mmu-miR-30c-5p
- mmu-miR-30d-5p
- mmu-miR-30e-5p
- mmu-miR-31-5p
- mmu-miR-3106-5p
- mmu-miR-3110-5p
- mmu-miR-320-3p
- mmu-miR-324-3p
- mmu-miR-329-3p
- mmu-miR-335-3p
- mmu-miR-340-5p
- mmu-miR-342-3p
- mmu-miR-343
- mmu-miR-344d-3p
- mmu-miR-344e-3p
- mmu-miR-345-3p
- mmu-miR-3473a
- mmu-miR-3473c
- mmu-miR-34b-5p
- mmu-miR-3572-3p
- mmu-miR-362-3p
- mmu-miR-362-5p
- mmu-miR-377-3p
- mmu-miR-384-5p
- mmu-miR-3968
- mmu-miR-410-3p
- mmu-miR-411-5p
- mmu-miR-425-5p
- mmu-miR-451a
- mmu-miR-466a-3p
- mmu-miR-466b-3p
- mmu-miR-466c-3p
- mmu-miR-466d-3p
- mmu-miR-466e-3p
- mmu-miR-466f-3p
- mmu-miR-466m-3p
- mmu-miR-466n-3p
- mmu-miR-466o-3p
- mmu-miR-466p-3p
- mmu-miR-466q
- mmu-miR-467b-3p
- mmu-miR-467c-3p
- mmu-miR-467d-3p
- mmu-miR-467e-3p
- mmu-miR-467f
- mmu-miR-467g
- mmu-miR-489-3p
- mmu-miR-5100
- mmu-miR-5101
- mmu-miR-5125
- mmu-miR-5127
- mmu-miR-539-5p
- mmu-miR-541-5p
- mmu-miR-568
- mmu-miR-669b-5p
- mmu-miR-669c-3p
- mmu-miR-690
- mmu-miR-694
- mmu-miR-7013-3p
- mmu-miR-706
- mmu-miR-713
- mmu-miR-717
- mmu-miR-7217-5p
- mmu-miR-741-3p
- mmu-miR-758-3p
- mmu-miR-759
- mmu-miR-760-3p
- mmu-miR-770-3p
- mmu-miR-7b-5p
- mmu-miR-882
- mmu-miR-9-5p
